Disease: congenital nonspherocytic hemolytic anemia 9
Species: Danio rerio
Database: Alliance of Genome Resources disease annotations
Description: A congenital nonspherocytic hemolytic anemia that has material basis in hemizygous or heterozygous mutation in the GATA1 gene on chromosome Xp11.
Identifier: DOID:0051008
Synonyms: CNSHA9; HAEADA; Hemolytic Anemia due to Elevated Adenosine Deaminase; Hemolytic Anemia due to Elevated Erythrocyte ADA
Parent terms: is a X-linked recessive disease; is a congenital nonspherocytic hemolytic anemia
Evidence codes: IEA electronic annotation

Associated genes (2):
- gata1b (GATA binding protein 1b): implicated via orthology, IEA based on GATA1 (Hsa)
- gata1a (GATA binding protein 1a): implicated via orthology, IEA based on GATA1 (Hsa)
